Organism: Xenopus laevis
Source: Gene Ontology annotations
Aspect: biological process
Evidence codes: IEA electronic annotation; ISS sequence or structural similarity

Genes annotated directly: acts upstream of or within, ISS (5):
rbm24.L, rbm24.S, rc3h1.L, zfp36l2.L, zfp36l2.S

Genes annotated directly: acts upstream of or within, IEA (6):
XB5726464.S zfp36.L zfp36l2.2.L zfp36l2l.S zfp36l1.L zfp36l1.S

GO term: 3'-UTR-mediated mRNA destabilization
An mRNA destabilization process in which one or more RNA-binding proteins associate with the 3'-untranslated region (UTR) of an mRNA.
Identifier: GO:0061158
Parent terms: is a mRNA destabilization
